Transcription factor: MYF5 (myogenic factor 5)
Species: Homo sapiens
Database: ChEA3 tissue library, skin
Content: genes co-expressed with the factor in samples of this tissue

Co-expressed genes (300):
DEFA4 DEFA3 AC104389.2 NUDT19P3 RETN PGLYRP1 RP11-549B18.3 RP11-440J4.2 C14orf180 C10orf62 LGALS12 CTBP2P2 RP11-613E4.4 C4BPAP2 RP5-1121H13.1 DEFA1B SLC22A12 ANGPTL8 LRRC14B HBZ PHOSPHO1 CACNG1 PCK1 BCRP1 PLAAT5
AC104389.1 RP11-435I10.5 SHISA6 NECAP1P2 RBP4 SERBP1P1 PNLIP RP11-107K17.2 HBG1 UCP1 HBA1 IL32 CTD-2554C21.1 TMEM107 RPL21 MPO HNRNPCL2 TRO MS4A3 HNRNPLP2 H2BC8 MTND4LP30 H2BC6 PRRT4 HNRNPA1P12
SCN4A H2BC5 MTND4P13 RP5-1155K23.4 MYL4 UST AIFM1P1 KBTBD11-OT1 AC003002.6 NUTM1 KCNA6 MYL11 BLTP3A DLK1 TET1 ALAS2 DCAF12L2 YY1P1 PRG2 H4C8 H2BC18 H4C2 C16orf96 H2BC7 MTND3P6
RET H3C6 H4C5 NPR1 RASL11B LIPE H2AC12 CGNL1 NRK H2AC17 H2BC15 H2AC8 ACVR2B MEST PLIN1 RP11-529O20.2 RPL14P1 EDDM3CP CTD-2561J22.2 GRID2 LIN28A RPL7P9 PEG3 QTRT1P1 KCNB2
CECR2 NR6A1 BNIP3P9 CACNA1I ANKRD18CP DBP RANBP1 OGDHL FXYD1 MAPK9 ACACB C19orf48P ZNF324B SALL4 TRIM71 USP44 KLKB1 JADE1 VASH2 CRIP3 SHF LIN28B ATP1A2 OR3A2 WNK3
GPAM ZFP42 AC124312.1 ORM2 ZNF423 TNXA RP11-427P5.2 SCAND3 SNRPN H4C11 RP11-701H24.9 KB-1592A4.16 RP11-216F5.1 AC067940.1 RP11-168P6.2 SEPHS1 TMEM132C KRT28 H1-3 ADCYAP1R1 H2BC9 RIMS4 ZNF732 ZNF730 FZD5
H3C10 MUPP L1TD1 RP11-205A8.3 GNL3 RP11-397K18.1 ARHGAP36 ADD2 MSH2 CSKMT IL17RD H4C9 SINHCAF GALNT17 NMRK2 EDA H2BC10 AASS AC006539.3 CACNA1G DUSP15 OTX2 TUNAR ADCY5 DNMT3B
CRIPTO H1-6 BEND4 PRR32 NLN TEK ARMH4 SNAI3 RP11-812D23.1 SNHG32 IGF2BP1 AHSP NNAT NANOG H2BC14 FZD4 C12orf57 FIMP1 FCGR2A SUPT20HL2 UNC5D GABRA5 UGP2 ANOS1 RP11-520B13.8
UBAP2 CAMKV MYMK MAGED4 VRTN H4C6 OR2Q1P STRBP SLC2A3 RBMX ZIC5 JARID2 MYH3 TERF1 AC027612.4 SYT1 GPD1 OR52L1 MDN1 RP4-743O11.1 PRELID3BP2 RP11-131K17.1 KRT74 RP11-345J4.3 KIRREL2
PRM1 ZNF525 DPPA4 H4C1 OGN PIM2 ALPK3 MTND1P19 FAM169A KIF5C AOC3 RPL13P12 KCNG3 GABRB3 JAKMIP2 USP28 DTX1 ZIC3 SEMA6A DCLK1 PRDM14 RP11-255A11.4 RP11-554D14.2 CRYGEP PPDPFL
RP11-533F5.2 HBA2 RCOR2 RP11-178C3.8 NMNAT1P3 NAP1L3 SYT6 ARID3B OR56B4 MYH8 H2AC11 RP1-34B20.21 POLR3G NANOGP8 PROKR1 MYO18B AD000671.6 NDUFS7 N4BP3 SALL2 COX7C AVPR2 H3C11 CNTNAP2 PRKCQ
CALCR PHC1 LHFPL1 CIDEC ZNF589 ROR1 PRKAR2B CA3 KDR H1-5 ZNF678 PAX1 KIF1A PDZD4 LARP7 RPL30P3 KDM6A TAFA4 PDE9A NOP58 IGSF21 H4C16 ADAMTS20 MSANTD3-TMEFF1 JPH3
